Organism: Homo sapiens
Source: Harmonizome dataset Pathway Commons Protein-Protein Interactions
Set type: interacting protein
Association: protein-protein associations from low-throughput or high-throughput protein-protein interaction data
Measurement: association by data aggregation

Genes (9):
CD47, CR2, FYN, ITGAV, ITGAX, ITGB2, ITGB3, PARP14, STAT6

Gene list: FCER2
Fc fragment of IgE, low affinity II, receptor for (CD23). The protein encoded by this gene is a B-cell specific antigen, and a low-affinity receptor for IgE. It has essential roles in B cell growth and differentiation, and the regulation of IgE production. This protein also exists as a soluble secreted form, then functioning as a potent mitogenic growth factor. Alternatively spliced transcript variants encoding different isoforms have been described for this gene.[provided by RefSeq, Jul 2011] (NCBI Entrez Gene Database, 2208)
Link: http://www.ncbi.nlm.nih.gov/gene/2208
